Phenotype: Shortening of all middle phalanges of the toes
Species: Homo sapiens
Database: Human Phenotype Ontology gene annotations
Description: Abnormal shortening of all middle phalanges of toes.
Identifier: HP:0006239
Synonyms: Brachymesophalangy of feet; Shortening of all the middle bones of the toes
Parent terms: is a Short middle phalanx of toe

Genes with this phenotype in their diseases (1):
- TRPV4 (transient receptor potential cation channel subfamily V member 4): Familial digital arthropathy-brachydactyly (ORPHA:85169, very frequent)
